Organism: Homo sapiens
Source: Enrichr library Cancer Cell Line Encyclopedia
Set type: genes highly expressed in a cancer cell line relative to other lines
Resource: https://portals.broadinstitute.org/ccle/home

Genes (212):
MARCHF11, ADAMTS9, ADCYAP1R1, AKNAD1, ALK, ANK2, ANKRD45, AR, ARC, ASCL1, ATOH8, ATP1B2, ATP2B3, C14orf39, CAMKV, CASQ1, CCDC121, CCDC184, CCDC3, CDON, CELF3, CHGA, CHRM1, CHRNA3, CHRNB4,
CLVS2, COL25A1, CRABP1, CTNNA2, DBH, DCHS1, DCLK1, DLGAP2, DLL3, DLX5, DLX6, DPF1, DPP6, DPYSL5, EBF3, EFR3B, ELAVL3, ELAVL4, ENDOG, ENTREP3, ETNPPL, FAIM2, FAM131B, FAM163A, FAM222A,
FEV, FGF10, FLAD1, FLJ45983, FNDC4, FNDC5, FRMPD1, GABRB3, GALNT13, GALNT17, GAP43, GASK1A, GFRA2, GJA3, GPN1, GPR162, GRIP2, GSC, GSG1L, HAND2, HAND2-AS1, HOXA11, HOXD13, IFT172, IPO9,
ISLR, ISLR2, ITGA8, JAM2, KANK4, KCNAB3, KCNC1, KCNH2, KCNN1, KCNN2, KIAA1549, KIF26A, KIF26B, KIF5C, KLRA1P, KRT71, LCLAT1, LINC01587, LOC100507261, LOC283731, LPAR3, LRRN3, LY6S-AS1, MAB21L1, MAB21L2,
MAP6, MAPK10, MCHR1, MEIS1, MEIS3, MEX3A, MIER3, MRPL33, MYCN, MYCNOS, NAB2, NACAD, NCS1, NFATC4, NHEG1, NHLH2, NKAIN1, NLGN4X, NPR1, NRBP1, NSG1, NTRK1, OBP2A, OR1J4, PACRGL,
PAK5, PCDH8, PCDHA6, PCDHAC2, PCGF1, PCYT1B, PFDN2, PHOX2A, PHOX2B, PIANP, PLCB1, PLXNA2, PLXNA4, POPDC2, PPARGC1A, PPM1D, PRG2, PRIMA1, PRRT2, PRSS12, PTCH1, PYY, RAI2, RBM20, REG3G,
RERG, RET, RFK, RGS4, RGS9, RIIAD1, RIMS3, RNF150, ROR2, RTF1, SCN11A, SCN5A, SERTM1, SGSM1, SHC3, SHD, SHISA3, SKIDA1, SLC10A4, SLC12A1, SLC25A25, SLC25A53, SLC4A1AP, SLC6A2, SLC8A1,
SLIT3, SMAD9, SORCS1, SOX11, SPATA22, SPATS1, ST6GAL2, ST6GALNAC3, ST8SIA2, STAC2, STXBP4, SULT1C4, SUPT7L, SYN2, SYNDIG1, SYT9, TBX2, TENM4, THAP2, TLX2, TMEM108, TMEM151B, TMEM169, TMEM35A, TSPAN18,
UNC5C, VANGL2, VGF, VPS72, WNK3, XK, XPR1, YPEL5, ZAR1, ZNF286A, ZNF512, ZNF536

Gene list: NB1 AUTONOMIC GANGLIA
